PLK3 human kinase ARCHS4 coexpression
Homo sapiens, Enrichr library ARCHS4 Kinases Coexp

Set type: genes whose expression correlates most with the named gene across public RNA-seq samples
Resource: http://amp.pharm.mssm.edu/archs4

Genes (299):
EHD1 UPP1 OSCAR SLC15A3 DUSP2 TNIP3 CCRL2 NPL CD84 MAP2K3 KMO TNIP1 RP11-12A2.1 GPR132 IL10RA TYMP MS4A7 EMP3 RGCC FCAR ADORA2A RAB20 RNASE1 RILPL2 KCNN4
PLEKHO1 PSAP NOD2 LHFPL2 SIGLEC1 TNFAIP2 NLRP3 CEBPB CTSZ LCP2 SOCS3 SLC8B1 GPR68 SLC26A11 STX4 CD14 PIK3R5 AP5B1 ADCY7 ABCD1 C19orf38 NIPAL4 RP1-47A17.1 CCR1 GPR84
CXCL16 SH3BP1 TOM1 PLD3 TNFAIP8 PLA2G7 SOD2 NFKBIA TNFRSF1B BTG2 CSF1R VMO1 C5AR1 FMNL1 CD86 SQOR LILRB1 KLF2 RNF166 RENBP SERTAD1 RAPGEF1 CCR5 PFKFB3 OSM
MTF1 TNFRSF14 ZNFX1 OLR1 PLEKHO2 TCIRG1 PLEKHM2 RIN3 NFKBID RHBDF2 CCL2 FTL ARHGEF1 LILRB2 GRN IL17RA TRBV24-1 NPC2 STX11 PSTPIP1 NINJ1 METRNL JUNB CH507-9B2.1 IL1B
TGFB1 AOAH MCL1 SUSD6 BRI3 TICAM1 PLCB2 GBP2 NFKB2 VSIG4 IL1RN HLX LACTB P2RX4 ARRB2 SOCS1 RNF19B ARHGAP45 NLRC5 DRAM1 ARHGAP4 BCL3 IER5 HCLS1 CSRNP1
RELT ICOSLG CXCL2 PRKCD FOSB NFKBIZ LY96 TNFAIP3 CORO7 STAB1 SBNO2 ITGAX PILRA IRAK2 TLR2 COXFA4L3 IL27 CLEC4E CRTC2 TNFRSF4 IRF5 PLAUR PELI1 TBXAS1 MAP3K8
TNF MAPKAPK2 SLC2A6 ADA2 CLEC7A SIRPA GRAMD1A PPIF LAIR1 NCF2 PTGS2 ELL PER1 CTSL CD300LB RHOG ATF3 AMPD3 ARID5A PLEKHM1 SPHK1 CD300E NFKB1 CD4 LRCH4
SLC31A2 GADD45B CCL3L3 CXCL3 FBRS CD53 CYTIP SRC CDKN1A SLC49A3 THBD ADAM8 CLEC5A VASP ITPRIP TRPM2 CXCL8 CTSD LILRB4 ATG2A MMP19 SEMA6B SH3BP2 ICAM1 CD163
CYTH1 CD300C AP5Z1 KDM6B MAN2B1 TAMALIN NFKBIE CD5 DUSP5 ADGRE2 MMP9 LILRA3 SLC11A1 DOT1L MYO1G CSGALNACT2 FCER1G LIPN IL1A OGFR THEMIS2 C1QA IFI30 KLF6 CMKLR1
CD274 PPP1R15A PARP12 LYN JUND TREM1 IL10 ARRDC2 PPM1M FOSL2 PLEK PPP1R18 CYTH4 CD83 C3AR1 CAPG GMIP RAB7B FUCA1 CHST11 G0S2 IER3 LILRB3 SAMSN1 BCL2A1
RELA CTSS HCAR2 LAPTM5 TYROBP SH2B3 BTG1 CD68 FOLR2 HELZ2 RELB ARAP1 PTPRE RUNX3 CYBA INSIG1 SLC43A2 MGAT1 LILRA6 LGMN IFNGR2 FERMT3 ITGB2 TRAF1 EMILIN2
HCK FTH1 ZFP36 SPI1 PIM3 C1QC PLEKHM1P1 MSC LILRB5 ARSA SIGLEC9 FCGRT NFATC1 EFHD2 SLAMF7 MYO9B SERPINB2 CD6 IRF1 VAV1 RASSF5 MAFB HK3 KCNQ1
